Plasma kallikrein messenger RNA (KLKB1 mRNA)
Therapeutic Target Database, clinical trial target

Gene: KLKB1
Synonyms: Plasma prekallikrein (mRNA); Plasma kallikrein light chain (mRNA); Plasma kallikrein heavy chain (mRNA); PKK (mRNA); Kininogenin (mRNA); KLK3 (mRNA); Fletcher factor (mRNA)
Class: mRNA target
EC number: EC 3.4.21.34
Function: It activates, in a reciprocal reaction, factor XII after its binding to a negatively charged surface. It also releases bradykinin from HMW kininogen and may also play a role in the renin-angiotensin system by converting prorenin into renin. The enzyme cleaves Lys-Arg and Arg-Ser bonds.

Drugs by highest clinical status
Phase 3: ISIS-PKK; Donidalorsen
